Pathway: Glucagon signaling in metabolic regulation
Species: Rattus norvegicus
Database: Reactome, Enrichment Map gene sets
Identifier: R-RNO-163359.1
Note: members projected from human orthologs

Genes (8):
Gcg, Gcgr, Prkaca, Prkacb, Prkar1a, Prkar1b, Prkar2a, Prkar2b
